Organism: Mus musculus
Source: Gene Ontology annotations
Aspect: biological process
Evidence codes: IBA biological aspect of ancestor; IEA electronic annotation; ISO sequence orthology; ISS sequence or structural similarity

Genes annotated directly (2):
- Chga (chromogranin A): involved in, ISS; IBA; IEA; ISO
- Syt4 (synaptotagmin IV): involved in, ISO; IEA

Further genes annotated to more specific terms (20):
Abat Adra2a Adra2c Agtr2 Cnr1 Crh Crhr1 Crhr2 Drd2 Entpd1 Gabbr1 Gck Ghsr Hc Myo5a P2ry1 P2ry12 Ptger3 Ptgs1 Syt11

GO term: negative regulation of catecholamine secretion
Any process that stops, prevents, or reduces the frequency, rate or extent of the regulated release of a catecholamine.
Identifier: GO:0033604
Synonyms: down regulation of catecholamine secretion; down-regulation of catecholamine secretion; downregulation of catecholamine secretion
Parent terms: is a regulation of catecholamine secretion; is a negative regulation of amine transport; is a negative regulation of secretion by cell
Regulates: negatively regulates catecholamine secretion
Child terms with annotated genes: negative regulation of norepinephrine secretion (11); negative regulation of epinephrine secretion (6); negative regulation of dopamine secretion (8)
